Organism: Homo sapiens
Source: Enrichr library Orphanet Augmented 2021
Set type: genes associated with a disease
Resource: http://www.orphadata.org/

Genes (101):
PCDHB5, GPC6, MGAT5B, POPDC3, SHISAL1, SFRP1, C10orf90, MAP1B, TFPI2, PCDHA12, SERPINE2, TWIST1, GALNT13, TRIM16L, HHIPL2, IL13RA2, SYDE1, ASPHD1, DZIP1, GPR176, RSPO3, PFN2, PEG10, GFPT2, CDH2,
FAM131C, TRPC4, SNX7, GLRB, GIP, KCNF1, NR0B1, SRPX, PCDHB6, MARCHF4, CACNA2D1, NGF, FGF2, PCDHA3, FMN2, SEZ6L2, STK32B, TUSC3, FKBP10, KIAA1549L, LHX8, SH2D5, TUBB3, MEIS3, FBXO17,
GPR37, ETV1, TRAM1L1, PTPRN, TCEAL9, MATN3, CDK5R2, ALX1, B4GALNT1, GNG12, DLL3, APLP1, FAM133A, AKR1B1, VGF, PCDHA1, GLI2, LYPD1, HSPA12A, GABRA5, COL4A2, C1QL1, TENM3, SLC6A15, TMEFF1,
SNAP25, UCHL1, SMARCA1, IGFBPL1, BDNF, SCG2, STC1, NRSN2, TRNP1, ADRA1B, P3H3, ARSI, TUBB2B, SGCE, KIRREL1, PCDHAC2, LAMB1, SALL1, C8orf48, FJX1, ADRA1D, CRMP1, LARP6, DCBLD2, INA,
PRKD1

Gene set: X-linked adrenal hypoplasia congenita ORPHA:95702
